Organism: Drosophila melanogaster
Source: Gene Ontology annotations
Aspect: biological process
Evidence codes: IEA electronic annotation; IGI genetic interaction; IMP mutant phenotype

Genes annotated directly (19):
- tup (tailup): involved in, IMP PMID:8625823; IMP PMID:8946251
- scaf (scarface): involved in, IMP PMID:20379222
- Egfr (Epidermal growth factor receptor): involved in, IMP PMID:8946251; IMP PMID:9927461
- yrt (yurt): involved in, IMP PMID:12070613
- EcR (Ecdysone receptor): involved in, IMP PMID:12958367
- rhea (rhea): involved in, IMP PMID:25754646
- ush (u-shaped): involved in, IMP PMID:8625823; IMP PMID:8946251
- POSH (Plenty of SH3s): involved in, IMP PMID:20933214
- peb (pebbled): involved in, IMP PMID:10491260; IMP PMID:8625823; IMP PMID:8946251
- ena (enabled): involved in, IMP PMID:17507404
- Rab30 (Rab30): involved in, IMP PMID:19427848
- Rac1 (Rac1): involved in, IMP PMID:15936337; IEA
- sr (stripe): involved in, IMP PMID:17166919
- ecd (ecdysoneless): involved in, IMP PMID:12958367
- InR (Insulin-like receptor): involved in, IGI with peb PMID:10491260
- srp (serpent): involved in, IMP PMID:8625823; IMP PMID:8946251
- Rac2 (Rac2): involved in, IMP PMID:15936337; IEA
- raw (raw): involved in, IMP PMID:9927461
- Mtl (Mig-2-like): involved in, IMP PMID:15936337

GO term: germ-band shortening
The spreading of the amnioserosa from its compressed state to cover the whole of the dorsal surface. Initiating in the thorax and spreading posteriorly, it is accompanied by the transition from a parasegmental to segmental division of the embryo.
Identifier: GO:0007390
Synonyms: germ-band retraction
Parent terms: is a embryonic morphogenesis; part of embryonic development via the syncytial blastoderm
